# Charcot-Marie-Tooth Disease, Dominant Intermediate 3

Organism: Homo sapiens
Source: Rat Genome Database disease ontology annotations
Evidence codes: IAGP association of genotype and phenotype

Genes annotated directly (1):
- MPZ (myelin protein zero): IAGP from ClinVar; IAGP from ClinVar PMID:10071056; IAGP from ClinVar PMID:10399750; 3 more

Identifier: DOID:9005417
Parent terms: is a Charcot-Marie-Tooth disease intermediate type
